# nucleotide-sugar metabolic process (GO:0009225)

Organism: Drosophila melanogaster
Source: FlyEnrichr library GO Biological Process GeneRIF Predicted zscore
Set type: genes predicted for the term from their co-expression with genes already linked to it

Genes (33):
- Ada3 (transcriptional Adaptor 3)
- amx (almondex)
- aph-1 (anterior pharynx defective 1)
- asun (asunder)
- Atg5 (Autophagy-related 5)
- beta4GalNAcTB (beta1,4-N-acetylgalactosaminyltransferase B)
- Cdk5 (Cyclin-dependent kinase 5)
- CSN3 (COP9 signalosome subunit 3)
- CSN6 (COP9 signalosome subunit 6)
- CycC (Cyclin C)
- dnk (deoxyribonucleoside kinase)
- Gos28 (Golgi SNARE, 28 kDa)
- grau (grauzone)
- HDAC3 (Histone deacetylase 3)
- Hpf1 (Histone PARylation factor 1)
- Icmt (Isoprenylcysteine carboxyl methyltransferase)
- ix (intersex)
- meigo (medial glomeruli)
- Mocs2B (Molybdenum cofactor synthesis 2B)
- MRG15 (MORF-related gene 15)
- mTTF (mitochondrial transcription termination factor)
- Pgam5 (Phosphoglycerate mutase 5)
- Psf1 (Partner of Sld Five 1)
- Psf2 (Partner of Sld Five 2)
- r2d2 (r2d2)
- ric8a (ric8a)
- Sce (Sex combs extra)
- slx1 (nuclease slx1)
- Tbp (TATA binding protein)
- Torsin (torsin)
- Uba3 (Ubiquitin-like activating enzyme 3)
- Wdr82 (WD repeat domain 82)
- wol (wollknaeuel)
